GO term: ubiquitin ligase activator activity
Species: Arabidopsis thaliana
Database: Gene Ontology annotations
Description: Binds to and increases the activity of a ubiquitin ligase.
Identifier: GO:1990757
Parent terms: is a ubiquitin-protein transferase activator activity
Aspect: molecular function
Evidence codes: IBA biological aspect of ancestor

Genes annotated directly: enables, IBA (10):
AT5G27945, CCS52A2, CDC20.1, CDC20.2, CDC20.3, CDC20.4, CDC20.5, FZR2, FZR3, PEX12
